Organism: Arabidopsis thaliana
Source: Gene Ontology annotations
Aspect: biological process
Evidence codes: IBA biological aspect of ancestor; IMP mutant phenotype

Genes annotated directly (2):
- UVI4-LIKE (UV-B-insensitive 4-like protein): acts upstream of or within, IMP PMID:22167058 | involved in, IBA
- UVI4 (uv-b-insensitive 4): involved in, IBA

Further genes annotated to more specific terms (18):
- BUB3.2 (Transducin/WD40 repeat-like superfamily protein)
- AT5G63135 (transcription termination factor)
- APC7 (tetratricopeptide repeat (TPR)-containing protein)
- APC8 (anaphase-promoting complex subunit 8)
- AT5G05510 (Mad3/BUB1 homology region 1)
- SIM (cyclin-dependent protein kinase inhibitor)
- ATZW10 (centromere/kinetochore protein, putative (ZW10))
- MAD2 (DNA-binding HORMA family protein)
- BUB3.1 (Transducin/WD40 repeat-like superfamily protein)
- BUBR1 (BUB1-related (BUB1: budding uninhibited by benzymidazol 1))
- APC6 (anaphase promoting complex 6)
- AT5G26640 (anaphase-promoting complex subunit 11 RING-H2 finger protein)
- MAD1 (mitotic checkpoint family protein)
- AT1G06590 (anaphase-promoting complex subunit)
- AT2G20635 (protein kinase and Mad3-BUB1-I domain-containing protein)
- APC11 (anaphase-promoting complex/cyclosome 11)
- PPK1 (putative protein kinase 1)
- AT1G69400 (Transducin/WD40 repeat-like superfamily protein)

GO term: regulation of mitotic nuclear division
Any process that modulates the frequency, rate or extent of mitosis.
Identifier: GO:0007088
Synonyms: regulation of mitosis
Parent terms: is a regulation of mitotic cell cycle; is a regulation of cell cycle process; is a regulation of nuclear division
Regulates: regulates mitotic nuclear division
Child terms with annotated genes: negative regulation of mitotic nuclear division (11); positive regulation of mitotic nuclear division (6); regulation of mitotic cell cycle spindle assembly checkpoint (1)
